Organism: Homo sapiens
Source: DisGeNET, all sources
Class: Neoplastic Process

Score below 0.1, mostly text-mined (7):
CCND1, ERBB4, FGF3, MET, PDGFRA, TP53, VEGFA

Disease: Liver Carcinosarcoma
UMLS: C2007076
